# interleukin-2 receptor activity

Organism: Homo sapiens
Source: Gene Ontology annotations
Aspect: molecular function
Evidence codes: IBA biological aspect of ancestor; IDA direct assay; IEA electronic annotation; IMP mutant phenotype; NAS non-traceable author statement; TAS traceable author statement

Combining with interleukin-2 and transmitting the signal from one side of the membrane to the other to initiate a change in cell activity.

Genes annotated directly (3):
- IL2RG (interleukin 2 receptor subunit gamma): contributes to, TAS PMID:8266076
- IL2RB (interleukin 2 receptor subunit beta): contributes to, IMP PMID:2467293 | enables, IMP PMID:31040184; IMP PMID:31040185; IDA PMID:7736574; IBA
- IL2RA (interleukin 2 receptor subunit alpha): contributes to, IMP PMID:2467293; IBA | enables, IDA (part of interleukin-2-mediated signaling pathway; occurs in plasma membrane; directly positively regulates coreceptor activity) PMID:16293754; TAS PMID:9096364; IEA

Complexes and other annotated entities (1):
- Interleukin-2 receptor-ligand complex: enables, NAS PMID:22446627

Identifier: GO:0004911
Synonyms: IL-2 receptor activity; IL-2R
Parent terms: is a cytokine receptor activity
